FOSL1
Homo sapiens, Harmonizome dataset JASPAR Predicted Human Transcription Factor Targets 2025

FOS-like antigen 1. The Fos gene family consists of 4 members: FOS, FOSB, FOSL1, and FOSL2. These genes encode leucine zipper proteins that can dimerize with proteins of the JUN family, thereby forming the transcription factor complex AP-1. As such, the FOS proteins have been implicated as regulators of cell proliferation, differentiation, and transformation. Several transcript variants encoding different isoforms have been found for this gene. [provided by RefSeq, Jul 2014] (NCBI Entrez Gene Database, 8061)

Link: https://ncbi.nlm.nih.gov/gene/8061
Set type: transcription factor
Association: target gene-transcription factor associations predicted using known transcription factor binding site motifs
Measurement: association by computational motif search

Genes (1784):
RUNDC3B, GYG2, ZKSCAN3, AKR1C1, H4C15, FAM25G, NLRP4, H3C7, CRLF2, PRR20E, SFTPA2, CDCA4, ZNF479, CYP3A7-CYP3A51P, NANOS3, CD163L1, RNASE7, CLCA2, H2AC11, FPGT-TNNI3K, MPZ, RELA, IQCF1, CDC73, NT5C1B-RDH14,
SMARCAL1, VPS72, GTF2IRD1, DHX34, GLIS3, SERPINA6, PXDNL, CASP14, SLAMF9, ANKFN1, ANKRD20A1, OR51E2, OR51C1, OTUB2, DKK4, KRTAP6-1, ASDURF, SPX, FRMPD2, IL33, PNKD, CHURC1-FNTB, RASSF6, PLAAT1, TMA7B,
BBS2, CXXC1, IL9R, CD68, COPS5, SOCS4, RIMBP2, LBP, CYB5R2, TRAPPC8, CRIPTO3, GPR87, FAM236C, RNF212B, NAB1, CREB3L4, CDH19, MRPL37, TRIM6-TRIM34, EXOG, CD180, ANGEL1, NEU2, VN1R2, LPXN,
GPHRA, CSDE1, DUSP28, ADH7, CTAGE8, DNPEP, EPAS1, ASCL4, C1D, GZMB, CAPN2, MGP, OR4F15, LILRB4, OTOL1, MMP12, REP15, CD36, MUL1, ZNF185, SPINK6, UBAP1L, DNAH8, GIMAP6, GATB,
DNM3, SERPINA9, DDHD2, METAP2, ZFAND3, CTR9, SRI, HLA-DOB, SLCO2B1, MAGEL2, KCTD18, PMPCB, SMR3B, OR4D9, KRTAP9-2, EMP1, ETDB, BBX, PRAMEF26, PADI1, KRTAP5-7, PRPS1L1, MICALL1, LILRB1, PCDHA9,
SCGB2A2, CCL15, ZNF548, SCGB1D4, SRP72, KIF20B, PGAP1, DEFB103B, OR10A6, RNASE1, GPR15LG, IMPACT, CNOT6, DIO2, ODAM, GBP7, ODAPH, FAM110A, NME2, KRTAP2-3, TNFSF14, SLC38A1, CD200R1, RNF223, KRTAP5-4,
FDCSP, OR13D1, RNF141, VEPH1, CARD16, EDDM3B, OR12D1, YJU2B, PCDHGC5, ZNF429, KRTAP20-1, OTULIN-DT, FMO3, VAMP4, LILRA6, CFAP73, LIPH, HLA-DQA1, DNASE1L3, P4HA3, PSORS1C1, OR5AS1, ZNF705A, MLPH, ABCA13,
FGB, TNFSF13B, DMD, VGLL4, SOD3, RUNX1, OR4D10, PCDHA5, RUNX2, PMEL, LRRTM3, LIN28B, OR13C2, LGSN, PTTG2, RASSF8, ZNF567, ELOF1, SLC10A2, LOXL2, FBXO28, A4GNT, NUF2, IL31RA, HTATIP2,
OR4F17, DCSTAMP, MYOCOS, GABPB2, KRTAP12-2, NOC3L, ABCA12, TNFSF11, RGS2, PGK2, SLU7, KRTAP21-3, POLR1B, TMIGD3, TPRX2, PTMS, ERMP1, SYNPO2L, RNPEPL1, NR1I3, DAW1, STRA6, PRAMEF6, FXYD2, ACRV1,
SGK3, CSF1, LONP1, ZNG1F, VWA5A, CD109, ZNF485, SPRR2D, OR2T6, PMCH, APOBEC2, CACNA1D, SSBP1, DGKB, PCNX4, OR9A4, IAPP, CTAGE9, CTAGE6, GPD2, SPATA31D4, SPATA31D3, VIT, CD22, F2RL2,
IL36G, TFEC, POTEF, COL10A1, NPIPA5, CD84, ATAD1, PRDM9, ZNF562, OR52B2, MFAP2, TAAR9, PBX1, MS4A5, OR9I1, MSANTD3, IL2RB, FABP9, USP17L1, MOGAT1, CYP2S1, MRPS16, AMPD3, GCLC, NPM1,
CCL20, SLC22A14, SLTM, OR8D4, CAV2, PP2D1, PRAMEF11, PRAMEF4, FCRL6, GABRR3, TRIM26, CPA6, LOC100996750, YIPF1, RPAP3, BBC3, SIGLEC11, GSTM4, TAS2R39, CORO7-PAM16, LORICRIN, GCC1, OVCH2, HAUS4, SLC6A18,
GALNT5, ARSH, KLHL22, TXNDC9, UGT3A1, HTR3A, SUV39H1, HPX, ZNF486, SERPINH1, OR4K5, XAGE1A, LRRC43, FCRLB, KRTAP19-8, BRIP1, SYNE2, FASLG, ZNF138, NOL6, DIDO1, ASMT, LYPD1, BTNL2, TMPRSS15,
OR5AR1, BET1, MAPKAP1, TRPV3, RTN4, SAP30, TAF11L11, OR6K6, SNRNP200, LINC02268, ZNF41, ZNF614, KRTAP4-8, ATG13, N4BP1, NCAN, AADACL2, DUSP12, PDE8B, RNF185, MUC22, KLHDC8B, C1QTNF9, CABS1, CHAMP1,
XCL1, CLEC7A, ATPAF2, FMO1, GSDMC, TMEM273, IL1A, OR11H7, PRAMEF10, BPIFA1, ING4, SLFN14, KRTAP10-7, P2RX3, EIF5AL1, SPANXD, CCL5, TACC2, CAPN7, TGFBR2, CLIC5, BCAS1, HPCA, NDUFS6, THOC6,
NUP35, DEUP1, TREM1, OTOA, GJA1, SERTM1, GPNMB, SNX20, CFHR5, SLC41A3, HSD17B13, OR4S2, BEST4, MMP25, LRRC53, DDX18, NOXRED1, TNS4, CASP4, GPR149, SMARCA2, MYRFL, CD80, TPBG, OR8J3,
TEX264, NFIA, SCGB1D1, NIPA1, DAPK2, OR4C46, SNRPA, VN1R5, FUBP3, MFF, EMCN, TDRD3, IL17F, SIK2, RPS27L, FKBP15, SLC31A1, AWAT1, S100A2, APOBEC3C, SCG5, OR6C76, CLCF1, PTGDR, IGF1,
KRTAP9-8, KRTAP9-4, ZFP37, PRPF19, C4BPB, TDO2, OSBPL10, CHGA, USP17L22, USP17L20, SPDYE18, RBMS2, BPY2B, BPY2, PMP2, PRX, ANKRD42, PZP, TNIP1, ANKRD42-DT, ZNF516, FER1L6, NTNG2, CRNN, ZNF83,
SLC19A1, MAP1LC3A, MBL2, ALAS2, CCDC183, PLCD4, TNFSF8, GFM2, CHRNB1, OR4F6, ZBBX, PAPPA, TMPRSS7, CDH17, TRAK2, TAAR1, SLC45A2, DEFB103A, GKN1, EFCAB3, GABRA2, SMIM20, GRM1, DOP1A, TIMP1,
EPHB3, GSG1, OOSP4A, MYSM1, EIF1AX, VTCN1, MMEL1, MAPRE2, P2RY13, TEX13D, LGMN, CIITA, ANTXRL, OR2F2, APCS, FHL5, DEFB104B, NOX5, NDRG4, MGAM, DEFB116, MAPK13, TMEM209, BDNF, COX7A2,
PATE3, FMC1-LUC7L2, KRTAP9-3, TGFBR1, OR6P1, TCHH, CD300E, CHD1L, FMO5, UGT2B4, ST3GAL4, OR4N5, NFAT5, SLC6A17, GNG8, NAPG, CHIC1, SPTLC3, IL36R, EPGN, MBOAT4, SERP1, PFN1, ERCC6L2, DEFB129,
OR52A5, CD163, IL23A, AGO3, LAMC2, SAMSN1, KRTAP9-9, FBXO8, ZNF627, HNRNPA1L3, LRRIQ3, FPGT, TTR, SH3D19, SOAT2, CPLX2, USP17L30, USP17L28, USP17L23, USP17L5, USP17L29, USP17L26, USP17L27, USP17L24, USP17L25,
USP17L17, USP17L15, USP17L11, USP17L18, ZNF891, ZNF10, HTR2C, USP17L13, SEPTIN14, ANGPT1, LRP5, USP25, TRIM51G, TCEAL6, ATP13A3, OR5A1, MATN3, THSD4, NBPF19, PLEKHM3, AGXT, DYNLT3, OCM2, FCAR, TRPC6,
DDX60L, ZNF234, TRIM77, FGFBP1, CENPS-CORT, SPATA31F1, ALDH8A1, TECTB, SLC22A10, BCO2, QTRT2, OR5K4, EPX, IL17B, ATF7IP2, OR6F1, TLDC2, APOC3, EXOC1, SPEM2, ANXA1, RDH13, GNAT2, ACKR4, MYZAP,
TCP11L2, IL26, GUCY2F, GRIA4, EMB, CLU, CSF1R, SPDYE1, DST, RND3, CCDC121, CDC42SE1, RIMS1, N4BP3, ITPKC, DYNLT4, KLHL41, TBC1D26, ATP7A, PGK1, ITGB1, LGALS7B, CXCL17, TMEM144, IL19,
LAG3, TSPY10, NMUR2, CCDC198, PLPP6, ZXDB, REELD1, FPR2, SPDYE2, ZNF235, OR51T1, ZFP91, ARAP3, UBE2E3, SBSN, SPDYE2B, PADI4, SLC36A2, TMCO2, ETS2, NLRP1, TRIM55, NAA15, KIF5A, CARD14,
SPDL1, DISP1, L3MBTL3, PFN2, TMEM156, CLDN18, SLFNL1, TMEM260, REG3G, INF2, CEP85L, GZMK, LRRC28, CLDND1, CHI3L1, MED28, GUCA1C, RIPOR2, KCNV1, ARL14EPL, TAFA2, GPR107, BECN1, PPDPFL, TACO1,
PI15, OR2C3, CLVS1, SNTB1, CD101, YAE1, MMP7, CLDN2, COBLL1, SCYGR2, TRIM5, OR56A3, IL13RA2, CTAGE1, NUDT4B, GTF2E2, CTSW, TUBB3, SLAMF7, KRTAP10-12, TRIM75, ASAH2, ASXL1, SNTN, CHST11,
MRC1, CFAP65, GRAMD4, SPEM3, KRTAP19-1, SIGLEC10, MXD3, SCRG1, CREB5, PATE4, BABAM2, SEC14L1, ZSCAN5B, TALDO1, AKR1E2, KPRP, MMP3, MMACHC, ROBO4, TLR4, TTPAL, LGALS12, PSMA6, HLA-G, OR4M2B,
UBE2B, CDKL3, PTH1R, CLN8, THAP9, OR5BS1, LGALS9C, CCL7, HPS5, CCDC70, JADE1, CHMP4B, CIROP, IBSP, HERC6, AZIN1, TRIM43, CCDC73, NRXN1, FAM90A1, ASB11, CHD9NB, USP17L4, SNAP25, ARHGEF2,
KRTAP4-9, RNF10, THUMPD3, SRGAP2, PLEKHF2, ZNF623, CAMK4, FGF5, ZNHIT1, RRP15, KLHL8, RNF182, OR2B3, SSTR2, PRAMEF15, TAGLN2, UBA5, NAIF1, PCDH17, AGRP, CNN1, KRTAP12-1, TRIB1, GARIN1B, CRISPLD1,
GP6, OSTC, FCRLA, SEMA3C, MPG, UBC, BTN3A3, TUBG2, SGCD, SLC25A23, HYAL4, FAM236A, TAL2, MSANTD3-TMEFF1, PIK3CG, MPP4, ARAP2, IMMT, MRPS23, SRRM5, PPM1B, MPIG6B, CD209, NFKBIE, MID2,
GRID2, AKR1B10, FUT5, NUDT15, SUCLA2, GSTO2, PTTG1, CCDC180, SLC35G2, PCMT1, ZNF512, AKR1C2, MSR1, ZNF613, PSMD9, PIK3C2G, CCL2, IFI44, OPN3, CYP3A5, GMNC, ZC3HAV1, ZNF226, LMAN2, MTMR11,
WDR26, VGF, FERMT1, CABIN1, ANK2, MUC5AC, LY6G6F, LY6G6F-LY6G6D, RHOJ, LAMTOR3, ORMDL3, TEX50, TMPRSS11D, SAXO5, ABCG1, ZNF529, DEFB131B, PYCR3, OPN4, CHRNA6, ADAMTS12, AGXT2, SDCBP2, OR6N1, NOX3,
TMEM39B, UBASH3A, PCDHGA2, ZFYVE26, TMEM205, CAPN8, EFCAB10, LYST, BTBD19, WASH8P, OR2G3, ARF4, AADACL3, NDUFB9, TIE1, MAFF, OR5D16, ZNF197, SLC35B3, AFF1, IZUMO3, SSU72L3, ANXA10, MX2, MAGEB2,
SRD5A3, PSMD12, DEFB131A, PCCB, SEMA4C, PRM3, KRTAP19-4, BBOX1, TCF19, CCHCR1, ZSCAN21, LCE3B, MGAT5B, XPNPEP2, SRFBP1, OR51E1, TBC1D3G, ODF1, REXO2, MINPP1, LCE2D, SNRPB2, TAS2R10, TGM7, ZBTB47,
GPD1L, PRSS37, TMPRSS11B, DPY30, TMEM219, NXPE2, HTR3E, TFAP2B, LY96, MMP10, ULBP3, ACSS2, NKIRAS2, MAN2B1, WDR83, PPP2CB, SPRR1A, SCGB1D2, KRTAP5-2, ALPL, IL1R1, RERGL, STXBP1, DCLRE1A, NHLRC2,
SMAD4, LBX2, SPMIP11, TCTN1, UBE2NL, PTPMT1, DMAC1, AP3S1, OR1J1, TOB1, EIF4B, RAB36, PLAC8L1, OR8J1, CD82, CSNK1G3, MYOM2, BMP10, RCOR3, IFI44L, GPR141, SLC2A9, PNLIPRP3, AKAP4, EZHIP,
TFG, KCTD11, PARP14, CYB5B, CBY2, CAMKK1, HTN3, CCDC54, CXCR5, PI3, PLEKHM2, FMNL1, CFHR4, DUT-AS1, DENR, FGF13, VPS41, MANEA, ACTBL2, SNX29, NPIPB2, OR10R2, KRT28, TTC12, LASP1NB,
PCDHB6, BTNL3, LCNL1, MAP4K2, OR2B6, LZTS1, PXT1, GCLM, MED12, MIOS, EFCAB13, OR4C6, USH1C, SCGN, KLK2, ST18, TMEM252, ACR, HLA-E, NQO2, NAA16, GABARAPL1, INHBE, KRTAP4-6, DCBLD1,
TUBGCP5, AADAT, ZBED8, ACTN2, COQ8B, CPA4, NUDT19, OR4D1, LRIG3, TMEM39A, SPACA4, ZNF280A, KIAA1210, LRTM1, MCAT, ELAC1, UGT1A3, CBLN2, MGMT, RGPD2, MRPL41, CNRIP1, FETUB, RAB5B, NAT8,
SIRPB1, AQP3, LILRA1, RAB11A, LRRC71, IGFLR1, RNF150, TINAGL1, LRRC74A, POU5F1B, NDUFB6, KRTAP4-5, SMLR1, PKHD1, BDKRB1, SCARA5, MAGEB18, CRYGS, CDYL, CD79A, CCL23, PSAPL1, SYP, TAC1, ECM1,
NOLC1, KRT17, ROPN1B, HGD, NRBP1, PAEP, TRAF1, NAPSA, RNASE9, TTK, VEGFD, NUMB, DGUOK, CHCT1, SP2, HINT1, OR8K5, MYADML2, FXYD1, LMOD3, IQCJ-SCHIP1, MCTS2, ZNF217, GDPD2, MSANTD4,
KCNG1, ZAN, HAVCR2, ITK, SELENOP, OR2B11, ANKS4B, DDIAS, TAFAZZIN, CHIA, FZR1, MMP2, TMC3, KRTAP2-2, TF, CNDP2, ZNF536, SRXN1, RGS9BP, GYPC, LCN10, KCNJ2, TRPC1, VASN, CATSPER1,
CTSH, ADAM28, ZNF136, OR14A2, TNP1, DCHS1, ZIM3, GORASP1, ATG16L2, ALKBH7, GSTA3, DCTN6, KLKB1, PDLIM2, COLEC10, RNF11, TAS2R42, CDH10, HAL, CLCN6, MTHFR, UFC1, GALNT8, BCL2A1, SLC9A9,
LGALSL, RPL23, TMEM102, GDNF, STS, LOC112694756, LRRC2, DNAH1, VASP, USP17L2, USP17L7, OR4K14, CNKSR2, ARL14, PVALB, KRT13, PRAMEF8, TRAPPC3L, IFRD1, RPL17-C18orf32, IPO11, QSOX1, PIGU, YPEL5, TM9SF4,
SLC39A8, PTP4A1, SERPINB11, BLOC1S2, ENAM, SIGLECL1, ATP2C1, CLEC6A, MRO, GARIN1A, TAF3, OR11H1, OR11H12, PITRM1, DUSP13B, OR9K2, LCE2A, BTBD16, GLT6D1, OR4Q2, SLC47A1, SERPINB8, KRTAP9-7, SIRPA, RAP1A,
VCY, TRIM49, OR2F1, PPIAL4E, OR51Q1, SLC26A7, SSX1, DYRK1A, OR8B4, CCDC187, TCOF1, RPS4Y2, TNFAIP6, ZNF845, MAP7D3, CLIC2, DCDC2C, DOT1L, RNF148, IL10, SYCE1L, ZBTB3, ZNF3, CRNKL1, SPATA31G1,
DMPK, CCDC190, SMR3A, SNAPC5, KRTAP10-11, NRIP2, CDH15, ZSCAN9, TAS2R1, IQCF2, STRADB, CAPN13, GNRH1, CLCA4, KLRC3, KCNJ9, FCRL4, SLAMF8, SH3GL2, SPANXA2, PBDC1, OR11H4, CEACAM16, ASTL, NDRG1,
TMEM244, STXBP5L, ABCF1, ZNF416, ZIK1, PDE7B, CECR2, SAXO6, CD207, PLD3, MAPRE1, GPN2, LNX1, SCOC, CKS1B, SHC1, RPRD1A, SLC13A3, DCAF4L2, KRT10, NEBL, RNASEH2A, TMPRSS4, CLEC1B, BCL11B,
MUC2, ARL4D, NAP1L2, XKR8, TRIM38, PTGFR, TRIM60, TTPA, KRT40, ATP10B, NUP107, PAAF1, FYCO1, PRKD1, IVL, SULT1E1, TMEM255B, METTL14, TMEM91, OR1K1, TIMM10, GABRR2, OR51B2, GSPT2, GPR150,
FSHB, KRT77, OSBPL2, SPACA7, FPR1, ZNF397, OR2G2, SAMD9L, SRPK2, KLK10, ADAMTS10, ARHGEF26, OR51F2, TCF3, LCE1D, OR5W2, CDSN, LCE2B, DRD2, MRAP2, HSBP1, SYT14, NPS, KRTAP9-1, CEP295,
ZNF45, RBPJ, ROCK2, LDHAL6B, DCAF11, TRIM40, OMD, TAS2R4, DHRS2, CD6, ZC3H3, CALM3, CYLC1, MPP7, FHL2, SLC28A2, SFI1, ZFHX4, NDUFB4, UBXN10, TRIM50, FKBP6, BHLHE22, SLC22A13, TREML4,
SLC52A3, C1QTNF2, IFI30, SCART1, RTF1, H2BC15, CEP44, ARHGAP19, CALU, RINL, GNE, GUCY1A1, IL32, GREM1, ZNF212, SPACA5, SHBG, OR10X1, TOMM40, PALMD, APOH, MRGPRX1, DEFB125, GBP6, CRTAM,
PLOD2, NEU3, MEPE, PGAP3, ZBTB42, HLA-B, BUB1B-PAK6, UGT2A1, USP17L10, PIK3R6, TCN1, EPC2, NXF3, MACC1, CYLC2, MRAP, ATP10A, MED6, MRGPRX4, IRF5, MRLN, TFAM, SULT1C4, OR2T10, GPR34,
DEFB135, ABHD16A, GAD1, KCNK4, SLC46A3, ERP29, NLRP11, IL15, HPSE2, ARSF, CRHBP, TTC21B, MS4A7, MS4A14, ZNF800, CXCL10, OAS2, PRKAR1A, INTS9, SETD4, TBC1D21, PRH1, TAS2R14, NECTIN4, BPI,
LGALS3, HS3ST2, PER2, OR1B1, RGS21, HSPB7, REG3A, PNPLA8, STOML1, PML, ITM2B, SLC20A1, VCP, TOM1L1, OR4A16, ACSS3, ERVV-2, ANKHD1-EIF4EBP3, CCDC159, ST8SIA5, VPS25, PLCB1, KIFAP3, SCML1, CLEC2A,
CENPI, NOTCH2, TSPAN6, ABCB4, LASP1, OR8U1, PIGK, SULT1B1, DCLK2, UGT2B15, RHOBTB2, BAZ2A, BPNT1, USP17L21, USP17L19, USP17L12, ACMSD, TMEM81, ZNF473, DHX15, SAXO1, RRAGA, OR1D2, SLC25A42, CST1,
ATP6V1D, RNF17, ZNF630, APH1B, IFI27L2, SFXN1, MYO3B, TCEAL4, LRRCC1, CACYBP, ATG101, SPPL2C, KCNA2, CCL14, UBE4A, RPL22L1, TRAT1, OR10K1, ZNF606-AS1, PAFAH1B1, TES, TAC4, PLA2G4B, IFT88, CENATAC,
PRDX2, THSD8, F13B, GRAMD1C, ATP1B4, IL20, PHYHIP, FKBP4, PLA2G2A, NSA2, DENND6A, NXF1, WDR18, ASCC1, VPS8, OR10Z1, PCLO, SLC25A21, LIPE, COPS2, SLC2A3, KRTAP22-2, OR5T3, TBL1X, MUTYH,
NEU4, UGT1A10, PDIK1L, VWA3A, NRL, SHROOM3, MAP7D1, ATP6V1G3, SLC5A2, OR5P2, PRDX5, HEATR6, MAGEB6, PTPN6, ST6GAL1, CPED1, VPS13A, IFNK, OOSP2, VKORC1L1, RPA4, STON1-GTF2A1L, SEMA6D, PABPN1, SLC9A8,
KLC1, PTRH2, CCDC172, NRXN3, ZNF22, DCAF8L2, RGS18, GBP5, PCDHGA4, GOLGA6L22, GOLGA6L25, MFN1, MTNR1B, OR1M1, HCRT, BZW2, ZNF783, FHIP1A, OR13C5, LETM2, IARS1, SCGB2A1, MYLK, KPNA2, SYK,
FLAD1, BAAT, KDM1B, TPMT, NTM, PROK1, IL3, CLDN12, TIPE3, DNAI7, GPSM3, FUT1, FGF21, CDC20B, NBDY, LIPM, SULT1A4, SULT1A3, SNN, BCR, OR5B2, PGC, DEFB121, MAGEA8, ERI1,
ATF6B, FNDC3B, RPUSD2, PLIN1, DNAJC7, RASSF4, FLCN, SNX13, ABLIM3, ZNF358, TNKS2, RNASEL, IL38, TAF11L14, LINGO1, MATN1, CXCL9, LMTK2, KDM4A, OSBPL6, SELENOS, LRIT2, XG, TNF, ZNF18,
KIR2DL4, PLPPR5, VSX2, HMCES, UBE2K, TBL1XR1, FFAR4, KCTD16, POU2F3, ULK4, BRME1, SLC16A7, SYNRG, SLC22A16, SH3RF2, CSTF2T, PM20D2, TNRC6A, GC, CRYAB, TRIM56, CALCB, MAPK8, CMC4, CASP8,
FLNC, IL13RA1, EVI2B, PIN4, LAX1, PGA3, TRPM6, OR6C3, UGT2B7, CA5B, GFRAL, YLPM1, DDI2, EIPR1, PLEKHA6, RPS10-NUDT3, KLHL10, GPRC5D, INSIG1, GIMD1, COL15A1, GSDMB, FAM3C, CNTNAP4, OR11H6,
EFCAB8, METTL16, GLO1, CNOT9, VXN, PKD2L2, SERPINA2, OR6C1, TMEM265, ADH1B, GLRA2, PELI2, XCR1, LEFTY1, INSIG2, MPEG1, MYH10, TRHR, CATSPERT, HNF1A, GAGE12B, XYLB, PRAMEF33, PCBP2, ASB17,
EPPIN, CYP27A1, HTR1E, CDK7, OR13C9, VCX, OR5T1, OSTN, RASL10A, LYZL1, UTP6, CDK9, TMEM67, GZMH, SLC27A4, RFX3, CEACAM1, PLCB4, OR10A4, KRTAP9-6, FDX1, PRR32, PALLD, SEC24A, PSMC1,
MGST2, SFRP4, TNIP3, CD96, SH2D2A, RHOD, ZBTB10, ZNF774, HSD11B1, CLDN25, ABCB7, UPRT, SACK1F, PSMB11, GYS2, STK4, NLRP8, OR10H4, TMED9, ADGRE2, KIF3B, SLC25A16, STRIP1, TRIM54, NDUFA5,
FAM167B, SGCA, KIF21A, OR14L1, PCSK1, ZFP42, ZNF260, HCLS1, ANO5, PSMB5, VWA2, GID4, CTCF, SKAP2, TRPV1, IFIT1, RYK, RBM34, H3-5, SIRPG, HLA-DQB2, KCNK1, MYH16, COMMD3-BMI1, COMMD3,
NR3C1, RNPEP, ACTA2, AMPD1, TAMALIN, IL22RA2, CYP3A4, LRRC70, ABCB11, TMEM52B, KCNE2, ACSF3, UBTFL1, CCDC80, ARTN, CC2D1A, SMIM18, EPHA3, EREG, SYS1, DNASE2B, TAF13, TMEM225B, OR4Q3, FARP1,
CLIC3, N4BP2L1, CELA2B, DLGAP3, ZNF100, NMS, FABP1, ZNF506, OPN1MW3
